GO term: ammonia assimilation cycle
Species: Candidozyma auris
Database: Gene Ontology annotations
Description: The pathway by which ammonia is processed and incorporated into a cell. In an energy-rich (glucose-containing), nitrogen-poor environment, glutamine synthetase and glutamate synthase form an ammonia assimilatory cycle, in which ammonia is incorporated into L-glutamate to form L-glutamine, which then combines with alpha-ketoglutarate to regenerate L-glutamate. This ATP-dependent cycle is essential for nitrogen-limited growth and for steady-state growth with some sources of nitrogen.
Identifier: GO:0019676
Synonyms: glutamate metabolic process via glutamine and ammonia; glutamate metabolism via glutamine and ammonia
Parent terms: is a glutamate metabolic process; is a L-glutamine metabolic process; is a nitrogen utilization
Aspect: biological process
Evidence codes: IEA electronic annotation

Genes annotated directly (3):
- B9J08_000613: acts upstream of or within, IEA
- B9J08_004561: acts upstream of or within, IEA
- B9J08_000740: acts upstream of or within, IEA
